Organism: Rattus norvegicus
Source: Gene Ontology annotations
Aspect: biological process
Evidence codes: ISO sequence orthology

Genes annotated directly (1):
- Sox9 (SRY-box transcription factor 9): acts upstream of or within, ISO

Further genes annotated to more specific terms (9):
Cdc42 Asz1 Wnt2 Fgf7 Foxp2 Fgfr2 Hmga2 Nfib Srsf6

GO term: regulation of epithelial cell proliferation involved in lung morphogenesis
Any process that modulates the frequency, rate or extent of epithelial cell proliferation involved in lung morphogenesis.
Identifier: GO:2000794
Parent terms: is a regulation of epithelial cell proliferation
Regulates: regulates epithelial cell proliferation involved in lung morphogenesis
Child terms with annotated genes: positive regulation of epithelial cell proliferation involved in lung morphogenesis (8); negative regulation of epithelial cell proliferation involved in lung morphogenesis (1)
